decreased size of the head region
Xenopus laevis, Xenbase phenotype annotations

An abnormal reduction in the size of the head region.

Identifier: XPO:0128582
Synonyms: abnormally small head region

Genes whose perturbation gives this phenotype (8):
- rmnd5a.S (required for meiotic nuclear division 5 homolog A S homeolog): morpholino injection PMID:35543155
- rmnd5a.L (required for meiotic nuclear division 5 homolog A L homeolog): morpholino injection PMID:35543155
- serpine2.S (serpin peptidase inhibitor, clade E (nexin, plasminogen activator inhibitor type 1), member 2 S homeolog): morpholino injection PMID:38634469
- serpine2.L (serpin peptidase inhibitor, clade E (nexin, plasminogen activator inhibitor type 1), member 2 L homeolog): morpholino injection PMID:38634469
- sobp.S (sine oculis binding protein homolog S homeolog): CRISPR PMID:34414417
- htra1.L (htra serine peptidase 1 L homeolog): mRNA injection PMID:38634469
- sobp.L (sine oculis binding protein homolog L homeolog): CRISPR PMID:34414417
- htra1.S (htra serine peptidase 1 S homeolog): mRNA injection PMID:38634469
